Organism: Homo sapiens
Source: miEAA, miRTarBase mature

microRNAs (1):
hsa-miR-122-5p

microRNA set: ZSCAN4
